microRNA set: cellular response to hydroperoxide (GO:0071447)
Species: Homo sapiens
Database: miEAA, GO Annotations indirect mature

microRNAs (59):
- hsa-miR-124-3p
- hsa-miR-4295
- hsa-miR-615-3p
- hsa-miR-3924
- hsa-miR-4448
- hsa-miR-376c-3p
- hsa-miR-190a-3p
- hsa-miR-942-5p
- hsa-miR-301a-3p
- hsa-miR-5011-5p
- hsa-miR-1305
- hsa-miR-4645-5p
- hsa-miR-6772-3p
- hsa-miR-4796-5p
- hsa-miR-181b-5p
- hsa-miR-129-5p
- hsa-miR-16-5p
- hsa-miR-4268
- hsa-miR-181d-5p
- hsa-miR-26a-5p
- hsa-miR-15a-5p
- hsa-miR-218-5p
- hsa-miR-486-3p
- hsa-let-7b-5p
- hsa-miR-195-5p
- hsa-miR-15b-5p
- hsa-miR-214-3p
- hsa-miR-448
- hsa-miR-130b-3p
- hsa-miR-5692c
- hsa-miR-374a-5p
- hsa-miR-130a-3p
- hsa-miR-484
- hsa-miR-766-3p
- hsa-miR-301b-3p
- hsa-miR-515-5p
- hsa-miR-5580-3p
- hsa-miR-181c-5p
- hsa-miR-654-3p
- hsa-miR-26a-1-3p
- hsa-miR-181a-5p
- hsa-miR-3666
- hsa-miR-374b-5p
- hsa-miR-34a-5p
- hsa-miR-454-3p
- hsa-miR-6837-3p
- hsa-miR-4673
- hsa-miR-369-3p
- hsa-miR-1277-5p
- hsa-miR-5692b
- hsa-miR-6856-3p
- hsa-miR-410-3p
- hsa-miR-519e-5p
- hsa-miR-3925-3p
- hsa-miR-6740-3p
- hsa-miR-103a-3p
- hsa-miR-26b-5p
- hsa-miR-107
- hsa-miR-4671-3p
